FFAT motif binding (GO:0033149)
Homo sapiens, miEAA, GO Annotations indirect mature

microRNAs (40):
hsa-miR-101-3p hsa-miR-122b-5p hsa-miR-126-5p hsa-miR-1276 hsa-miR-129-5p hsa-miR-138-1-3p hsa-miR-142-3p hsa-miR-22-3p hsa-miR-30a-5p hsa-miR-30b-5p hsa-miR-30c-5p hsa-miR-30d-5p hsa-miR-30e-5p hsa-miR-329-3p hsa-miR-331-3p hsa-miR-339-5p hsa-miR-342-3p hsa-miR-362-3p hsa-miR-3680-5p hsa-miR-377-3p hsa-miR-3941 hsa-miR-421 hsa-miR-4424 hsa-miR-4639-3p hsa-miR-4795-3p
hsa-miR-4797-5p hsa-miR-484 hsa-miR-518f-3p hsa-miR-551b-5p hsa-miR-5571-5p hsa-miR-603 hsa-miR-648 hsa-miR-6750-3p hsa-miR-6794-3p hsa-miR-6817-3p hsa-miR-6873-3p hsa-miR-7110-3p hsa-miR-7850-5p hsa-miR-8485 hsa-miR-877-3p
